Gene list: Human rhinovirus A68 1D
Species: Homo sapiens
Database: Enrichr library Virus-Host PPI P-HIPSTer 2020
Set type: human proteins that interact, or are predicted to interact, with a virus or viral protein
Resource: http://phipster.org/

Genes (32):
- APP (amyloid beta precursor protein)
- ATM (ATM serine/threonine kinase)
- BAG3 (BAG cochaperone 3)
- BRCA1 (BRCA1 DNA repair associated)
- CD8A (CD8 subunit alpha)
- CSNK2A1 (casein kinase 2 alpha 1)
- ELAVL1 (ELAV like RNA binding protein 1)
- EP300 (EP300 lysine acetyltransferase)
- EZR (ezrin)
- FN1 (fibronectin 1)
- GRB2 (growth factor receptor bound protein 2)
- HSPA5 (heat shock protein family A (Hsp70) member 5)
- ICAM1 (intercellular adhesion molecule 1)
- LILRB1 (leukocyte immunoglobulin like receptor B1)
- NPM1 (nucleophosmin 1)
- PFAS (phosphoribosylformylglycinamidine synthase)
- SFN (stratifin)
- SRC (SRC proto-oncogene, non-receptor tyrosine kinase)
- SRPK2 (SRSF protein kinase 2)
- STAT1 (signal transducer and activator of transcription 1)
- STAT3 (signal transducer and activator of transcription 3)
- SUMO2 (small ubiquitin like modifier 2)
- UBC (ubiquitin C)
- UBD (ubiquitin like modifier D)
- VARS1 (valyl-tRNA synthetase 1)
- VCAM1 (vascular cell adhesion molecule 1)
- YWHAB (tyrosine 3-monooxygenase/tryptophan 5-monooxygenase activation protein beta)
- YWHAE (tyrosine 3-monooxygenase/tryptophan 5-monooxygenase activation protein epsilon)
- YWHAG (tyrosine 3-monooxygenase/tryptophan 5-monooxygenase activation protein gamma)
- YWHAH (tyrosine 3-monooxygenase/tryptophan 5-monooxygenase activation protein eta)
- YWHAQ (tyrosine 3-monooxygenase/tryptophan 5-monooxygenase activation protein theta)
- YWHAZ (tyrosine 3-monooxygenase/tryptophan 5-monooxygenase activation protein zeta)
